Compounds and their targets, Probes & Drugs
Organism: Homo sapiens

KI696 isomer: KEAP1 (biochemical pActivity 7.26); NFE2L2 (biochemical pActivity 7.26)
Keap1¨CNrf2-IN-1: KEAP1 (biochemical pActivity 7.37; cellular pActivity 7.37)
Keap1-Nrf2-IN-14: KEAP1 (biochemical pActivity 7.53); NFE2L2 (biochemical pActivity 7.12)
PD127997: KEAP1 (biochemical pActivity 7.8); NFE2L2 (biochemical pActivity 7.8)
PD199172: KEAP1 (cellular pActivity 3.31); NFE2L2 (cellular pActivity 3.31)
PD215594: KEAP1 (cellular pActivity 5.8); CRBN (cellular pActivity 5.62)
KMS99220: KEAP1 (cellular pActivity 5.87); NFE2L2 (cellular pActivity 5.87)
Nrf2 activator-4: KEAP1 (cellular pActivity 6.2); NFE2L2 (cellular pActivity 6.2)
PD216243: KEAP1 (cellular pActivity 6.25)
PD216227: KEAP1 (cellular pActivity 6.57)
PD216229: KEAP1 (cellular pActivity 6.65)
PD216225: KEAP1 (cellular pActivity 6.82)
PD216231: KEAP1 (cellular pActivity 6.83)
PD216233: KEAP1 (cellular pActivity 6.84)
PD216239: KEAP1 (cellular pActivity 6.9)
PD216241: KEAP1 (cellular pActivity 6.92)
KEAP-IN-23: KEAP1 (cellular pActivity 7.04); NFE2L2 (cellular pActivity 7.04)
PD216237: KEAP1 (cellular pActivity 7.07)
PD216235: KEAP1 (cellular pActivity 7.18)
PD216245: KEAP1 (cellular pActivity 7.23)
PD216247: KEAP1 (cellular pActivity 7.65)
SD2267: KEAP1 (cellular pActivity 7.93)
Britannin: KEAP1 (inhibitor; covalent)
PD194017: KEAP1 (inhibitor; covalent)
PD194019: KEAP1 (inhibitor; covalent)
DIROXIMEL FUMARATE: KEAP1 (inhibitor; drug target); CHRNA10 (agonist)
PD194065: KEX2 (inhibitor; covalent)
PD194995: KEX2 (inhibitor; covalent)
PD212485: KHK (biochemical pActivity 5.3)
KHK-IN-2: KHK (biochemical pActivity 6.38)
BI-9787: KHK (biochemical pActivity 7.61)
LY3522348: KHK (inhibitor; biochemical pActivity 7.62; cellular pActivity 7.39)
BI-9787: KHK (inhibitor; biochemical pActivity 7.89; cellular pActivity 6.91)
KHK-IN-1: KHK (inhibitor; biochemical pActivity 7.92; cellular pActivity 7.16)
Fmoc-Cys(Trt)-OH: KIF11 (biochemical pActivity 4.26)
PD132447: KIF11 (biochemical pActivity 4.52)
PD220721: KIF11 (biochemical pActivity 4.64)
WAY-230952: KIF11 (biochemical pActivity 4.64; cellular pActivity 4.7)
PD180568: KIF11 (biochemical pActivity 4.66)
NSC-270718: KIF11 (biochemical pActivity 4.66); CYAC (biochemical pActivity 5.3); ADCY10 (biochemical pActivity 4.96)
